# RMFL

Organism: Caenorhabditis elegans
Source: Alliance of Genome Resources curated wild-type expression

Ring motor neuron/interneuron

Genes expressed here (29):
- C35E7.11 (Glutamic acid-rich protein-like): (Nematoda Life Stage, in situ reporter) PMID:15693946
- ceh-100 (Homeobox domain-containing protein): (L4 larva Ce, expression assay) PMID:32814896
- ceh-21 (Homeobox protein ceh-21): (L4 larva Ce, in situ reporter) PMID:32814896
- ceh-27 (Homeobox domain-containing protein): (L4 larva Ce, in situ reporter) PMID:32814896
- ceh-30 (Homeobox protein ceh-30): (L4 larva Ce, in situ reporter) PMID:32814896
- ceh-38 (Homeobox protein ceh-38;One cut domain family member): (L4 larva Ce, in situ reporter) PMID:32814896
- ceh-39 (Homeobox protein ceh-39): (L4 larva Ce, in situ reporter) PMID:32814896
- ceh-41 (Homeobox domain-containing protein): (L4 larva Ce, in situ reporter) PMID:32814896
- ceh-44 (Homeobox protein cut-like ceh-44): (L4 larva Ce, expression assay) PMID:32814896
- ceh-48 (One cut domain family member): (L4 larva Ce, in situ reporter) PMID:32814896
- ceh-58 (Homeobox domain-containing protein): (L4 larva Ce, expression assay) PMID:32814896
- ceh-74 (Homeobox domain-containing protein): (L4 larva Ce, in situ reporter) PMID:32814896
- ceh-82 (Homeobox domain-containing protein): (L4 larva Ce, in situ reporter) PMID:32814896
- ceh-88 (Homeobox domain-containing protein): (L4 larva Ce, in situ reporter) PMID:32814896
- ceh-89 (Homeodomain-only protein): (L4 larva Ce, expression assay) PMID:32814896
- cho-1 (High-affinity choline transporter 1): (Nematoda Life Stage, in situ reporter) PMID:26705699
- cog-1 (Homeobox domain-containing protein): (L4 larva Ce, in situ reporter) PMID:32814896
- dop-2 (Dopamine receptor 2): (Nematoda Life Stage, in situ reporter) PMID:33378642
- dop-6 (G-protein coupled receptors family 1 profile domain-containing protein): (Nematoda Life Stage, in situ reporter) PMID:33378642
- flp-12 (FMRF-Like Peptide): (Nematoda Life Stage, in situ reporter) PMID:33378642
- glr-1 (Glutamate receptor 1): (Nematoda Life Stage, in situ reporter) PMID:33378642
- lgc-38 (Gamma-aminobutyric acid receptor subunit beta): (Nematoda Life Stage, in situ reporter) PMID:27740909
- lim-4 (LIM/homeobox protein lim-4): (L4 larva Ce, in situ reporter) PMID:32814896; (Nematoda Life Stage, in situ reporter) PMID:33378642
- lin-41 (Protein lin-41): (Nematoda Life Stage, expression assay) PMID:35622497
- mpz-1 (PDZ domain-containing protein): (Nematoda Life Stage, in situ reporter) PMID:16890216
- ser-1 (G-protein coupled receptors family 1 profile domain-containing protein): (Nematoda Life Stage, in situ reporter) PMID:16890216
- unc-17 (Vesicular acetylcholine transporter unc-17): (Nematoda Life Stage, in situ reporter) PMID:26705699
- unc-42 (Homeobox protein unc-42): (L4 larva Ce, expression assay) PMID:32814896; (Nematoda Life Stage, expression assay) PMID:34165428; 1 more
- zag-1 (Zinc finger E-box-binding homeobox protein zag-1): (L4 larva Ce, in situ reporter) PMID:32814896; (Nematoda Life Stage, in situ reporter) PMID:30291162

Identifier: WBbt:0005019
Parent terms: is a head neuron; is a RMF; part of ventral ganglion (ant)
